Organism: Homo sapiens
Source: Harmonizome dataset GAD Gene-Disease Associations
Set type: disease
Association: gene-disease associations curated from genetic association studies
Measurement: genetic association by data aggregation from genome-wide association and other genetic association studies

Genes (21):
- FCGR2A (Fc gamma receptor IIa)
- MPO (myeloperoxidase)
- HLA-A (major histocompatibility complex, class I, A)
- HLA-B (major histocompatibility complex, class I, B)
- PECAM1 (platelet and endothelial cell adhesion molecule 1)
- FCGR3B (Fc gamma receptor IIIb)
- HLA-E (major histocompatibility complex, class I, E)
- HLA-C (major histocompatibility complex, class I, C)
- ITGA2 (integrin subunit alpha 2)
- HLA-DPA1 (major histocompatibility complex, class II, DP alpha 1)
- IL10 (interleukin 10)
- HLA-H (major histocompatibility complex, class I, H (pseudogene))
- IL6 (interleukin 6)
- MBL2 (mannose binding lectin 2)
- IL1RAP (interleukin 1 receptor accessory protein)
- HLA-DQA1 (major histocompatibility complex, class II, DQ alpha 1)
- IL18 (interleukin 18)
- HLA-DRB1 (major histocompatibility complex, class II, DR beta 1)
- FCGR3A (Fc gamma receptor IIIa)
- TNF (tumor necrosis factor)
- ICAM1 (intercellular adhesion molecule 1)

Gene list: bone marrow transplantation
disease cluster belonging to disease group immune (Genetic Association Database)
